Compounds and their targets, Probes & Drugs
Organism: Homo sapiens

CC-11006: CRBN (biochemical pActivity 6.43); DDB1 (biochemical pActivity 6.43)
Desamino lenalidomide-7-OH: CRBN (biochemical pActivity 6.47)
PD238775: CRBN (biochemical pActivity 6.47); DDB1 (biochemical pActivity 6.47)
cmp46: CRBN (biochemical pActivity 6.49); DDB1 (biochemical pActivity 6.49); IKZF3 (cellular pActivity 8.68)
NU227326: CRBN (biochemical pActivity 6.49); IDO1 (biochemical pActivity 6.49)
PD238326: CRBN (biochemical pActivity 6.54); DDB1 (biochemical pActivity 6.54); GSPT1 (cellular pActivity 7.16)
PD238983: CRBN (biochemical pActivity 6.55); DDB1 (biochemical pActivity 6.55); IKZF3 (cellular pActivity 7.16)
PD238040: CRBN (biochemical pActivity 6.58); DDB1 (biochemical pActivity 6.58)
EM12-FS: CRBN (biochemical pActivity 6.59; cellular pActivity 6.59)
SJ43489: CRBN (biochemical pActivity 6.66); DDB1 (biochemical pActivity 6.66); HDAC3 (cellular pActivity 9.1)
PD238244: CRBN (biochemical pActivity 6.68); DDB1 (biochemical pActivity 6.68)
Compound 10: CRBN (biochemical pActivity 6.7); DDB1 (biochemical pActivity 6.7)
PD216413: CRBN (biochemical pActivity 6.7); GPX4 (biochemical pActivity 6.7)
cmp50: CRBN (biochemical pActivity 6.71); DDB1 (biochemical pActivity 6.71); IKZF3 (cellular pActivity 8.82)
LYG-409: CRBN (biochemical pActivity 6.72)
PD238541: CRBN (biochemical pActivity 6.72); DDB1 (biochemical pActivity 6.72)
PD238542: CRBN (biochemical pActivity 6.82); DDB1 (biochemical pActivity 6.82)
PD249046: CRBN (biochemical pActivity 6.83); DDB1 (biochemical pActivity 6.83)
ZXH-1-143: CRBN (biochemical pActivity 6.89); BRD4 (cellular pActivity 6.29)
E3 ligase Ligand 23: CRBN (biochemical pActivity 7.15); DDB1 (biochemical pActivity 7.15)
XY-4-88: CRBN (biochemical pActivity 7.1; cellular pActivity 7.1)
PROTAC RIPK degrader-6: CRBN (biochemical pActivity 7.2); RIPK2 (biochemical pActivity 7.2)
SJ34739: CRBN (biochemical pActivity 7.28); DDB1 (biochemical pActivity 7.28); HDAC3 (cellular pActivity 7.82)
E3 ligase Ligand 2: CRBN (biochemical pActivity 7.3); DDB1 (biochemical pActivity 7.3)
DGY-08-097: CRBN (biochemical pActivity 7.3); NS3 (biochemical pActivity 7.3)
cmp60: CRBN (biochemical pActivity 7.43); DDB1 (biochemical pActivity 7.43); IKZF3 (cellular pActivity 10.0)
MEZIGDOMIDE: CRBN (biochemical pActivity 7.52); DDB1 (biochemical pActivity 7.52)
dBET23: CRBN (biochemical pActivity 7.57); DDB1 (biochemical pActivity 7.57); BRD4 (cellular pActivity 7.3)
PD172916: CRBN (biochemical pActivity 7.62; cellular pActivity 7.62)
EM12-SO2Tr1: CRBN (biochemical pActivity 7.68; cellular pActivity 7.68)
PD172913: CRBN (biochemical pActivity 7.72; cellular pActivity 7.72)
PD172909: CRBN (biochemical pActivity 7.7; cellular pActivity 7.69); JAK2 (cellular pActivity 7.68)
DYR684: CRBN (biochemical pActivity 7.8); DYRK1B (biochemical pActivity 7.8); DYRK1A (biochemical pActivity 8.2)
PD172917: CRBN (biochemical pActivity 7.82; cellular pActivity 7.82)
SJ34769: CRBN (biochemical pActivity 8.15); DDB1 (biochemical pActivity 8.15); HDAC3 (cellular pActivity 8.1)
PD172906: CRBN (biochemical pActivity 8.42; cellular pActivity 8.42)
ZNL-02-096: CRBN (biochemical pActivity 8.45; cellular pActivity 7.0); WEE1 (biochemical pActivity 8.45; cellular pActivity 7.0)
PD172905: CRBN (biochemical pActivity 8.81; cellular pActivity 8.81); JAK2 (cellular pActivity 9.27)
SJ11646: CRBN (biochemical pActivity 8.85); DDB1 (biochemical pActivity 8.85); HDAC3 (cellular pActivity 8.22)
EM12-SO2F: CRBN (biochemical pActivity 9.06; cellular pActivity 8.96)
